# Alveolar cell Type 1, Lung

Organism: Homo sapiens
Source: CellMarker 2.0
Tissue: Lung
Condition: normal

Marker genes (4):
- AGER (advanced glycosylation end-product specific receptor): experiment (PMID 30554520, 31892341)
- EPCAM (epithelial cell adhesion molecule): experiment (PMID 31892341)
- SFTPC (surfactant protein C): experiment (PMID 31892341)
- SLPI (secretory leukocyte peptidase inhibitor): experiment (PMID 31892341)

Cell Ontology: CL:0002062
Papers: Single-Cell Transcriptomic Analysis of Human Lung Provides Insights into the Pathobiology of Pulmonary Fibrosis. American journal of respiratory and critical care medicine 2019 (PMID 30554520) | scRNA-seq assessment of the human lung, spleen, and esophagus tissue stability after cold preservation. Genome biology 2020 (PMID 31892341)
